Organism: Homo sapiens
Source: Enrichr library Rummagene transcription factors
Set type: gene sets mined from supplementary tables of open-access papers
Resource: https://rummagene.com/

Genes (37):
- ACOT8 (acyl-CoA thioesterase 8)
- ADNP (activity dependent neuroprotector homeobox)
- CCT6A (chaperonin containing TCP1 subunit 6A)
- CDK6 (cyclin dependent kinase 6)
- CEBPA (CCAAT enhancer binding protein alpha)
- CREB1 (cAMP responsive element binding protein 1)
- CTNNB1 (catenin beta 1)
- CXCR4 (C-X-C motif chemokine receptor 4)
- ERCC3 (ERCC excision repair 3, TFIIH core complex helicase subunit)
- ETV3 (ETS variant transcription factor 3)
- FOSL1 (FOS like 1, AP-1 transcription factor subunit)
- GCDH (glutaryl-CoA dehydrogenase)
- GSK3B (glycogen synthase kinase 3 beta)
- HIF1A (hypoxia inducible factor 1 subunit alpha)
- HSP90AA1 (heat shock protein 90 alpha family class A member 1)
- HSP90AA4P (heat shock protein 90 alpha family class A member 4, pseudogene)
- HSPD1 (heat shock protein family D (Hsp60) member 1)
- HSPH1 (heat shock protein family H (Hsp110) member 1)
- IDH3B (isocitrate dehydrogenase (NAD(+)) 3 non-catalytic subunit beta)
- IDH3G (isocitrate dehydrogenase (NAD(+)) 3 non-catalytic subunit gamma)
- JUN (Jun proto-oncogene, AP-1 transcription factor subunit)
- KDM5B (lysine demethylase 5B)
- LGALS1 (galectin 1)
- NFYC (nuclear transcription factor Y subunit gamma)
- NMI (N-myc and STAT interactor)
- NUP205 (nucleoporin 205)
- PIM1 (Pim-1 proto-oncogene, serine/threonine kinase)
- PLK1 (polo like kinase 1)
- PTPN11 (protein tyrosine phosphatase non-receptor type 11)
- RBPJ (recombination signal binding protein for immunoglobulin kappa J region)
- RUNX1 (RUNX family transcription factor 1)
- SERPINH1 (serpin family H member 1)
- SMARCC1 (SWI/SNF related BAF chromatin remodeling complex subunit C1)
- SSR1 (signal sequence receptor subunit 1)
- TCF12 (transcription factor 12)
- TOP2A (DNA topoisomerase II alpha)
- ZNF281 (zinc finger protein 281)

Gene set: PMC9775567-biomolecules-12-01837.nxml--MYC 37 MYC
Study: PMC9775567
